Organism: Candida albicans SC5314
Source: Candida Genome Database phenotype annotations

Genes whose perturbation gives this phenotype (16):
- ADE1 (phosphoribosylaminoimidazolesuccinocarboxamide synthase): unspecified, unknown ploidy, classical genetics, red colonies; later papers mention that this strain contains ade1-1 allele PMID:6754707; unspecified, unknown ploidy, classical genetics, colonies are red PMID:6358187
- ADE2 (phosphoribosylaminoimidazole carboxylase): unspecified, unknown ploidy, classical genetics, aneuploid strain with a single copy of the chromosome bearing an ade2 mutation makes small red colon PMID:1347636; unspecified, unknown ploidy, classical genetics, colonies are red PMID:6358187; null, homozygous diploid, classical genetics, colonies are red PMID:10074081; 2 more
- BCR1 (transcription factor BCR1): null, homozygous diploid, systematic mutation set, CHROMagar medium at 30 deg C, darker than normal PMID:20041210
- CAS5 (Cas5p): null, homozygous diploid, systematic mutation set, CHROMagar medium at 30 and 37 deg C, darker than normal PMID:20041210
- CSR1 (Csr1p): null, homozygous diploid, systematic mutation set, CHROMagar medium at 30 and 37 deg C, darker than normal PMID:20041210
- DPB4 (DNA polymerase epsilon noncatalytic subunit): null, homozygous diploid, systematic mutation set, CHROMagar medium at 30 deg C, darker than normal PMID:20041210
- HCM1 (Hcm1p): null, homozygous diploid, systematic mutation set, CHROMagar medium at 37 deg C, darker than normal PMID:20041210
- HFL1 (DNA polymerase epsilon noncatalytic subunit): null, homozygous diploid, systematic mutation set, CHROMagar medium at 30 deg C, darker than normal PMID:20041210
- MET15 (bifunctional cysteine synthase/O-acetylhomoserine aminocarboxypropyltransferase): null, homozygous diploid, classical genetics PMID:10992284; null, homozygous diploid, classical genetics, colonies are brown PMID:16043373
- NDT80 (transcription factor): null, homozygous diploid, systematic mutation set, CHROMagar medium at 30 and 37 deg C, darker than normal PMID:20041210
- NRG1 (Nrg1p): null, homozygous diploid, systematic mutation set, CHROMagar medium at 30 deg C, darker than normal PMID:20041210
- SSN6 (transcription regulator): null, homozygous diploid, systematic mutation set, CHROMagar medium at 30 and 37 deg C, darker than normal PMID:20041210
- SWI4 (SBF complex DNA-binding subunit): null, homozygous diploid, systematic mutation set, CHROMagar medium at 30 and 37 deg C, darker than normal PMID:20041210
- TUP1 (chromatin-silencing transcriptional regulator): null, homozygous diploid, systematic mutation set, CHROMagar medium at 30 and 37 deg C, darker than normal PMID:20041210
- TYE7 (regulatory transcription factor TYE7): null, homozygous diploid, systematic mutation set, CHROMagar medium at 37 deg C, darker than normal PMID:20041210
- UPC2 (Upc2p): null, homozygous diploid, systematic mutation set, CHROMagar medium at 30 deg C, darker than normal PMID:20041210

Phenotype: colony color: abnormal
The color of colonies of cells growing on a solid substrate.
